Organism: Homo sapiens
Source: DSigDB
Evidence: PubChem bioassay activity

Targets (5):
- DRD1 (dopamine receptor D1): Potency 5.6234 uM; Potency 10.0 uM
- EHMT2 (euchromatic histone lysine methyltransferase 2): Potency 31.6228 uM
- USP1 (ubiquitin specific peptidase 1): Potency 50.1187 uM
- TDP1 (tyrosyl-DNA phosphodiesterase 1): Potency 5.8048 uM
- RGS4 (regulator of G protein signaling 4): Potency 18.8876 uM

Compound: palmitoyl carnitine
